Organism: Homo sapiens
Source: Harmonizome dataset GO Biological Process Annotations 2023
Set type: biological process
Association: gene-biological process associations from curated gene annotations
Measurement: association by literature curation

Genes (12):
ABCB6, ANKRD9, APP, ARF1, ATP7A, ATP7B, CCDC22, COX19, MT2A, PRND, PRNP, SLC30A10

Gene set: intracellular copper ion homeostasis
Any process involved in the maintenance of an internal steady state of copper ions at the level of a cell. (Gene Ontology, GO_0006878)
Link: http://amigo.geneontology.org/amigo/term/GO_0006878
